Organism: Homo sapiens
Source: Enrichr library TRANSFAC and JASPAR PWMs (part 1 of 5)
Set type: genes with a predicted binding motif of a transcription factor near the promoter
Resource: http://jaspar.genereg.net/html/DOWNLOAD/

Genes (13112):
CDH3, CDX4, RUNDC1, OR1E2, SPAG9, DOC2B, ZNF578, LOC729156, OR5AR1, RAB2B, SLC17A6, CLCA3P, RORA, CCNH, GMFB, PANX3, FAM47B, GAGE2E, MED9, TRIM73, RELN, IQGAP1, EIF4EBP2, LOC100271702, C2CD3,
LOC257396, MIR3199-1, TNFAIP8, INSR, BCL2L2, DOCK4, SNORD115-36, ELF5, MYO1F, FAM117A, ITGAD, REEP3, GLIS3-AS1, LOC643486, ITGAV, EBAG9, POLR2C, FNDC11, PSME4, RBM41, ANKLE2, PPP1R35, CDH26, LOC375196, MAT2A,
COLEC12, PRDM10, BCAM, LAS1L, TRIM44, MRPL1, PACRG, LRRN2, RIMBP3, HRH4, PRR23B, SLC44A4, DCAF4, ZBTB22, AQR, AQP12A, SLAIN2, MIR4273, ZNF366, OR10H5, RAB28, CALU, OR10H3, CASS4, SLC4A10,
ETFDH, SNAR-C3, EPB41, ZZZ3, MARVELD2, ZNF488, MDC1, BMP6, TAB2, ERLIN2, SETBP1, SCG3, AMBP, KLRG1, BTG1, PTPRU, ANKLE1, FAM20B, SPTLC3, MSH5-SAPCD1, AFDN, IFNA22P, LTA4H, MINPP1, INTS12,
MEOX1, TMEM259, LOC100287834, LOC440896, RELB, SLC2A14, TXN, WNT7A, RFTN2, UGT1A1, SLC7A13, ESYT1, TUT1, TNFRSF10A, CRIP3, MIR548AA1, NANOG, GTSF1L, FER1L4, FLJ23867, MIR605, FGD4, AP1G1, VWA8, GGA1,
MTMR7, SPIDR, LY6K, CD14, MRE11, SNX13, TNFRSF14, NOTCH2NLA, GADD45GIP1, LOC729991, USP34, CCDC25, TMEM128, TOMM20L, FICD, RB1CC1, ALG11, CHKB, ZMYM2, WDR33, ACAP2, MYL12A, C9, GJD4, ZNF229,
LOC645676, KRTAP26-1, CAP2, SERAC1, SERPINI1, SPMIP2, LOC401134, MRPL42P5, LETM2, TNFRSF17, GTF2H5, OR1D4, PCDHB14, USP3, OR10K1, RAB27A, SNORA70F, PRR3, TRIM58, TCHP, EIF4E3, RD3, PKNOX2, PRPF19, DDX60,
MIR2117, ZC3H15, MARK2, MAGEF1, RRAGD, F2RL2, SELENOM, MSRB3, KLHL25, BCAR4, PCDHGC3, GOLGA6A, SLC39A13, ZNF70, TNFRSF10D, TTLL3, BEX3, MIR4291, TRIM39-RPP21, RRAS2, LOC151658, CCDC102B, MOSPD3, DEFB1, ANAPC7,
DENND11, RGL1, HOXA3, PHLDA3, ALPI, UBTFL1, TERF1, IL18BP, MADD, KCNH1, GRIA1, MPP3, MIR3180-1, FLJ43826, DPH6, IARS2, TBC1D8B, ELOVL5, GRM8, OLIG2, NACAD, USP45, STEAP4, ERICH3, TRAF6,
LOC644172, AFF3, ADGRF1, ZNF385B, RBM43, CBLL2, RPL31P11, ZP3, LSR, GK3, UBE2Z, EXOSC1, SCGB1D4, CLYBL, AMOTL1, CABP7, KLC2, TET3, RAB8B, AKNAD1, AK9, MAS1L, RGMA, CCS, TMEM212,
LOC100192426, ZNF814, SMR3A, DPPA3, MPLKIP, C9orf50, STAM, MRPS34, MOV10, UBE2L6, ARL13B, MPC1, VEPH1, SRSF8, GPN3, SRGAP2B, PRELID1, STMN4, PWP1, RPLP2, MARK4, ELF2, HPF1, RPL9, SPDEF,
DPT, MDH1, USP16, MGA, SPANXA2-OT1, MIR766, FOXN4, PRKCQ, MFAP3L, TENT4A, ZNF593, RAPGEF2, SNPH, ACTL7A, PTGR2, WTIP, IGFBP4, CCNA2, CCL4L1, MXD3, TXNRD3, SOD2, KRT42P, PEX10, NCF1C,
DNM1P46, ERI3, WNT4, ATG10, MOSMO, SULT1A3, HMGB4, NIP7, C1orf141, TCF19, UBE2NL, CCDC77, LOC285456, PPP3R1, CRYBB3, ZNF268, GAGE13, USP11, LZTS2, GOSR2, TIMM44, C1orf122, SPAG6, SMC1A, LOC100130522,
PHB2, SNORD116-13, STOML1, AGPAT5, LENEP, KCNA7, RNF208, CHUK, CELF6, CPXM1, RABEP1, OR5F1, LOC158696, LINC00597, KRTAP9-2, LOC255025, CASP14, SNORD83B, KLHL15, NLGN1, ATRAID, GNAS-AS1, LOC650368, MAP4K4, MIR624,
SCLT1, MARVELD3, COL4A1, ATF4, PRR13, LOC648691, AMBRA1, CLDN25, POPDC3, COL4A2, LCE6A, LBH, PHLDB1, NCKIPSD, LIMD1, HSCB, LOC100132111, MIR572, MIR1224, FBXO48, RMI2, RANBP17, RPRD1B, SLC46A1, LOC286083,
PITPNM2, ZNF461, LOC126536, LCP1, BASP1P1, ZFP36L2, TPCN2, TLR7, LOC440335, SNORD115-12, PRM3, SCN4B, TMCO2, PLAC8L1, JAZF1, KCNJ8, ATP6V1C1, IGFBP1, ZFY, ULK4P2, ZNF713, VNN1, TRMT5, TM4SF18, OR5AU1,
FCER1A, S1PR2, OR8B2, HLA-DPA1, ARF4, PNCK, CD164L2, MNT, ZNF705D, CHST4, LINC00474, TUBA1B, SLC25A3P1, ROCK1P1, LOC653513, KIR2DS4, RALGAPA1, ORC2, ADSS1, PTGER4, SH2D3C, MYORG, PTCD3, HAS3, MIR376A2,
PAPSS2, ERF, CDC25C, SLC22A4, H2BW4P, MACF1, LYPLAL1, APBA1, LRRC75A, HNF1B, SLC25A52, PIP4P1, UVRAG, ZIC4, LOC284632, RBBP8, AIFM2, ZNF786, PTPRE, C2CD5, LOC283914, SCARNA2, EXT1, MIR23C, TTLL12,
FOSL2, MIR550A1, CHST9, DPPA2, EPB41L4A-AS1, GALNT12, NFIA, DDX43, PHF3, ENAH, ERG, CDK2, CASK, UBASH3B, UMPS, CLEC5A, LILRB1, LOC152742, PRG1, APLF, LOC200726, OR51B2, MTFR1L, FAM86B2, ASCL4,
POMT2, TTC21A, TRAPPC9, POLRMT, OGT, IK, ZMYND12, BLTP3B, TBC1D10B, MIR632, RAB40A, RNASE12, ZKSCAN1, ZNF714, REG1B, TAF1, SNAR-A10, PAK6, MRGPRX3, SSX2IP, LINC00301, IDO2, SGO1, LOC100129931, CLCN4,
ZNF22, OR6Y1, LRRC37A2, PLEKHG5, SPACA1, INKA2, CCDC124, TOP6BL, NPS, ITGA3, ATG5, HNRNPUL1, USP4, RBP2, IDUA, ZFP64, SEPTIN9, SLITRK2, AHI1, SUGP1, CNKSR3, TNFRSF13C, TEX26, FAM53C, SAXO6,
LHFPL3, PLPP3, UBQLN1, CCDC22, HLA-DMB, DDT, CXCL1, HARS1, OR1L8, HTRA3, TRMU, MIR222, CDH6, ELAPOR1, ERN1, LOC285965, OR8G5, PMEL, PLEKHJ1, SP9, BAALC, SH2D4B, ZNF703, MELK, BTAF1,
HNRNPU, OR2G2, PRR5, ALAS1, SUPT20HL2, FANCL, ABCB7, SEPTIN11, KRT16P3, PRRT3, HUWE1, CEP250, PTPRA, CCL2, TTTY18, ZNF501, HSD3BP4, BAG2, CAMK2D, USP31, HGFAC, OR10J3, ACO1, TOP2B, RNASEK-C17orf49,
POLH, NGRN, OR8K3, SCN5A, SLC25A17, TMPRSS7, RNF13, AASDH, SLC25A48, THSD7A, TSPAN11, SOX15, DENND1A, VBP1, TRMT9B, UGT1A6, USP24, LOC100271722, RTN4, LIN28B, MGAT4A, RBM27, CCKBR, LOC255130, OR2L2,
REV1, ZNF704, STXBP5L, FDCSP, SNAR-C5, STK24, LSM2, ARHGAP12, ZNF341, KRT74, OR4C6, H3C8, GPC6, MRPS30, SMC1B, CDRT15P1, GALNT2, IGSF5, UBE2D1, ELK3, HEBP1, EPHA3, NUFIP1, SFT2D2, RRP36,
ARHGAP5-AS1, NPFF, PSMA1, FXYD1, PRDX1, SCNN1B, TBC1D22A, C17orf100, MOBP, HIRA, NTRK3, PDE2A, SNTG2, ITGA8, ITPRIPL1, EIF4E, ARCN1, CHRNA6, RNY4, CEMIP2, TTTY3B, MARCKS, CRHR1, SECISBP2L, EMC10,
ARL3, SMNDC1, MIR762, SPTY2D1, SPDYA, MORC1, TYW2, SPAG8, DOCK8, LOC100288346, ARHGEF2, SRMS, DFFA, H2AC13, GNB4, TNFSF13, ABTB1, MLLT11, SLC66A2, TRAPPC8, ANKFN1, PDCD4, LOC220594, CLEC2D, ABCF3,
RNF25, DEFB106A, FRG2C, LIF, FRMPD4, KDM5B, MMGT1, OR13J1, MAK16, NUDT15, KRT35, FAM90A8, MPV17L, C6orf62, PARP8, AKAP3, RTCB, ZNF155, CATSPERD, ALOX5AP, RDH14, GANAB, OR1Q1, LY6S-AS1, VCX3A,
AHI1-DT, RFC5, PSIP1, PABPC4, PZP, GCSAM, HDX, KLRA1P, CLHC1, TXNDC9, TEX13A, ZSCAN21, XRN1, CCDC163, CMA1, FAM27E5, RNF138, ABCC10, AHRR, STRN3, SH3TC2, RRAGB, ARHGAP35, CENPS-CORT, S1PR5,
VASH1, SNORD23, TMEM196, TBC1D5, ATCAY, SH3KBP1, AKR1C2, BORCS7, LOC729668, MT2A, LOC284023, CYP2D7, OR10H4, OR5H15, MIR1264, VAT1, BECN1, ENPP1, PSRC1, MIR526A1, ZNF701, LOC100288730, OR52N1, ABCB5, LOC339929,
FLJ45445, MITD1, DIO1, TCF7L1, NRDE2, MBNL1-AS1, HRAS, TEX264, F5, RPP30, OR6C75, GRK2, SNORD97, PDE6A, ATXN1L, IVD, LYSMD4, MTNR1B, TAAR6, PPP1R3G, LOXHD1, CATSPERG, SPP2, KLRC4-KLRK1, RSRC2,
FANCD2, TRIM49C, MIR519E, S100A11, LOC100271874, HPDL, HNRNPH1, MORN4, TEX15, ARNT, SYTL4, BDP1, ISG15, RFPL4B, COQ10A, PNPO, KCNAB2, TACC3, ERBIN, TMEM123, MRAP, DCTN4, YEATS4, DDX39B, LIAS,
RPL32, CAPZA1, RPL13, NAP1L2, PAX4, RCAN1, STAM2, SNORD116-28, C1QTNF1, GSG1L, CD177, MRRF, SCG2, ENTR1, LRTM1, GRIN2A, LOC100129726, ACBD4, DHRS1, FAM174A, ID1, IL6, MMP9, USP28, ALPK1,
TMC5, NKAPP1, MLL4, MIR1185-2, MTERF2, LOC100129407, KRTAP5-5, HS3ST2, ZCCHC4, RAD18, SORBS1, STX5, HIGD2B, MYL5, OR52M1, C16orf82, MIR613, ARL10, NEMF, DNAJB9, GUSBP2, CYP26B1, STUM, ZNF354C, LOC401097,
ARHGDIG, MTMR9, GDNF, LOC440925, TNPO1, CIBAR2, CD3G, OR6W1P, OTX2-AS1, SLC5A4, LRRIQ1, GAPVD1, MRTO4, FAM193A, STH, LOC285593, LRBA, GPRC5D, GAS7, MBNL3, MRPL22, NCR3LG1, SLC39A14, LIFR, ECHDC1,
GAD2, KCNMB3, TENM4, MSS51, CDRT4, LOC100131067, LRTOMT, RNF122, ARHGEF16, PLCXD3, SNORA27, HIKESHI, GCNT2, FLJ32224, ZNF644, SNORD69, TM4SF5, C14orf39, OPHN1, LGI3, ZNF540, TRIML1, MIR1179, ASB10, INSYN2B,
GP1BB, MALT1, RBM15B, OR52N4, PAPPA2, SMG6, OTUD4, BCL2L2-PABPN1, TMSB4XP8, FOXI2, PAIP2, ADAMTSL5, LOC649330, KIR2DS2, GGT3P, CSRP2, GPR19, PILRB, IP6K1, DEFB127, STAG3L1, NFKBIL1, SYP, ILDR2, TRPM1,
PMM2, GYG1, MTPAP, EVX2, LRRC32, MC2R, RNF144A, SLC25A13, MATN4, FNBP1L, NAP1L5, TMEM71, TNFSF8, SLC5A12, MIR3925, NAA25, TMUB2, ZNF890P, RAD9A, TTTY3, CXorf49B, UGT1A10, LSM11, PENK, A2M,
CEP192, SF3B4, IDH1, SUV39H1, SF3B1, ADGRE2, POU4F2, TADA1, TMPRSS11F, MPND, OR10A5, LTN1, UBL4B, LOC646743, SIAE, PCBD2, DOP1B, CNFN, TCIRG1, TBC1D2B, HDDC3, INPP5K, WAPL, ZNF154, FAM238A,
ADAM3A, PGA5, PISRT1, CAMTA1, TAF1B, ACVR1B, LINC00294, LOC152217, CCM2L, EFNB2, PITPNC1, OR10A6, RAB14, ABRAXAS1, UBA3, PLAG1, GLT1D1, SNUPN, CRISP2, HMMR, CSNK2B, FAM174B, POPDC1, DENND4C, GPR152,
CROCCP2, UTP25, AP1B1, ZNF847P, GDAP2, LOC100302401, APEX1, ZNF519, TAGAP, PWWP2A, SLC8B1, GAGE4, TAGLN2, ATAD2B, DYNC1I2, IL17REL, DNAJC19, CAPN1, XG, LILRA5, OR6C2, RELT, ARMC2, NUDT1, LCE1C,
H2AC1, LSM5, TP53RK, HDC, SPMIP4, TMEM97, CIB3, CENPP, ATP1A4, LOC285359, TMEM217, TMEM170B, KRT40, RPS15A, UTP4, MS4A2, TERT, PRO0611, LOC1720, ANKRD28, TMEM106A, HCK, RGS5, SMAD9, ADRA2A,
MGST1, UGT2A1, WDR62, DENND4A, N4BP2L2, KIFAP3, PEF1, GSTM1, ELAVL4, LOC387647, OR51L1, CLMP, PLA2G6, SUN1, SLC5A6, SIAH3, DUSP19, CTBP2, LOC339674, KRT26, DEFB128, TTC1, FPGS, ZC3HAV1L, AJUBA,
RAB38, LINC00548, FRMPD1, CCDC42, SLC8A3, ITGA2B, RBMY1A3P, CCDC150, KYAT3, BGLAP, LINGO3, SEMG2, ATP5MJ, DERA, EML5, HGD, EHMT2, LY75-CD302, MVD, SNORA47, CARD8, VIT, MUC7, NAXD, EIF2S3,
ACADL, PLA2G4C, GUCY1B1, GAB1, MANF, SLC25A42, SNORA84, GGT7, FAM169BP, SLC19A4P, DNAJB3P, PACRGL, SLC37A1, ZKSCAN3, DNAJC5B, FGF2, C3orf36, WLS, CXXC1P1, MRPL13, ROCK2, AFTPH, LINC02877, MYO10, SLC9A1,
RHOC, CPVL, TP53AIP1, CKMT1B, NKX3-1, NPR1, IL36RN, MIR1972-2, UGT2B10, PROKR1, ZNF185, MIR665, C1orf146, KRT81, RGCC, ZNF35, TIMM10B, PADI2, RNASEH2B, DENND6A, XRN2, CTSO, LTBR, SCP2D1, TMEM163,
LMBR1, IL18R1, LSMEM2, DOT1L, SPG21, LOC100507096, TOP1P2, UTP3, OLFML2B, OR4K2, MYO15B, RNF166, ANOS1, KDELR2, ATP11A, FMNL3, PEX39, MARCKSL1, STK31, MIR1537, TRPS1, SLC25A6, SH3GL1P1, GSTO1, NHEG1,
SNORD36C, ZNF770, ZDHHC17, SLC5A1, TACC1, CTIF, GLRX3, ZNF207, TIA1, SLC50A1, ASB5, MED26, PKD1L1, DSG3, LOC153684, ZNF408, GALNT5, TRPC1, GRIK1-AS2, SNU13, RNF133, ADH1B, SULT1E1, LRCH2, MIR499A,
NMRK2, GOLGA3, SLC9B1, VN1R1, GYG2, EIF2AK3, XAGE1A, MSANTD3, MATR3, LOC340107, RPS27A, H2AC7, ORMDL3, LOC100506548, HMBOX1, SATB2, MIR3136, MC3R, IZUMO4, CDKN2C, CPE, ZFP91-CNTF, DGKD, PMS2P4, SLC7A6,
MIR4328, ZNF671, CBLN3, PARL, ALDH7A1, SNORD9, SAMD3, HS3ST1, WDR37, ARHGAP30, GDA, LOC728853, MIR3687, RCN2, SPPL2C, MIR3126, WDR24, SCAND1, ARL9, SPATA31J1, ITGB3BP, URB1, NBR2, IGSF22, CLEC2B,
LOC440600, SLC28A2, GRINA, EEF1B2, LONP1, FPGT-TNNI3K, PARP15, MTFMT, ACR, TXNRD1, GAGE2C, WASHC2C, TRPV6, CHRDL1, GBP7, IL34, OR10G4, DAZAP1, LOXL3, KL, TNS1, HLA-E, ZNF844, LINC01512, GPR85,
NMI, SNORD116-24, C5orf34, VN1R5, ZCCHC13, CYP4F3, SEPTIN10, RMDN2, ADRA2C, CD58, MRPS6, JADE3, CNOT10, ATOX1, GNG10, GNAL, HMHB1, BTN2A1, MIR4284, PCSK1N, TLK1, EXTL3, CENPBD1P, PRG3, SFRP5,
EVI2B, OR6C1, OR10S1, KCNE3, AMT, SETMAR, CDNF, OTUD6A, KPTN, SLC9A7, MRM3, LOC100507140, RBP3, RBFOX2, ERCC6L2-AS1, LINC00891, H1-3, C2orf66, TSEN34, KIAA0408, APLP2, ZFAND2A, MX1, TOR1B, ASPSCR1,
CETN1, PSD, SGPP2, APBB1, PAX6, LOC283392, C3orf38, MOCS1, JUP, HRH2, TRIM41, ENPP4, ZNF709, CD28, EXD2, GLT6D1, ZNF483, DPY19L2P3, WRAP53, GIPC2, RTKN2, TRPV1, APC2, FOXA1, NAPSA,
APEX2, MSL2, MIR634, ERCC4, MSC, DNTTIP2, OPN1MW2, GFRA1, NUP50, CEP76, ULBP1, EIF5B, EFCC1, TMED5, NIPAL4, DUSP15, MORC4, HFE, LIMA1, MS4A5, LOC100129515, ENOX2, FRMD1, SLC7A8, MIR502,
LOC606724, KNTC1, TMEM183BP, STX6, ADD3, TSPAN33, RAB39A, SIGLEC12, HGF, IQCJ-SCHIP1, SLC39A2, MNAT1, EEFSEC, HTR3B, PRSS30P, RASSF6, GIMAP5, TMEM106C, UCKL1-AS1, ZBED2, NAAA, CFAP58, MRPL58, TACR1, MPP4,
BCAS4, POM121L2, LOC100272228, LMO2, SLC26A8, KCTD17, SLC7A3, MORN2, PCLAF, GBA3, METTL9, TMEM81, UBALD1, SLC35D4, MRPL23, CEACAM1, CXXC1, FABP5P3, FGR, MKRN7P, RNF182, PCDHGB1, LINC00158, PPP1R12B, ZGPAT,
TM9SF4, NCF2, HS3ST3A1, ZSCAN18, SEC13, SEC62, RGSL1, TBX2, NLGN3, TRIL, ATG7, LIPM, CCIN, ZNF688, LRRC1, OSBPL9, ZFR, GPRASP3, METTL21C, TPR, EZH1, AFAP1L1, NAT1, LOC641518, MIR199A2,
NEIL2, STOX2, ATP5ME, PCDHAC1, NDST4, EPHA5, H2AC15, OR11H4, BTBD18, RESP18, FABP9, SEMA3C, RTRAF, EDC4, SUPT6H, ABHD4, SV2A, CLIC2, MISO1, LIMS1, IL17RE, PDPK1, APBB1IP, NGEF, SLC35G3,
POU2F1, PBRM1, ATP5PF, OR2AK2, GLTP, CATSPER2, SNORA36C, ZNF534, TFAP2B, DHPS, QTGAL, EPRS1, PRDM5, CCN3, EARS2, STARD13, BIVM-ERCC5, SMAP2, CYB5R3, HACD1, CARHSP1, LCE1D, ERAL1, CDY1B, RAB41,
MUC21, CSMD3, SERTM1, KIRREL3, RGS3, MIA3, AQP7P1, FAM222B, MTVR2, EBF3, MTREX, SNORA46, TFR2, SREK1IP1, SEC31B, FZD3, GABRR1, NFASC, EIF2B4, MED7, MRPL57, TRUB2, DIS3L, RASSF8, USP37,
MIR1972-1, PSMC5, KLRB1, IL18, DENND6B, NUS1, ACVRL1, TMEM39B, BSG, GLI4, NAA50, CDK10, RARS2, DDX24, PCDHB13, FOXD4L4, SERPINE2, FLJ40504, CHN2, DPY19L1P1, CYBA, NEFM, FAM53A, C16orf89, CTSG,
CEP95, LINC00244, ARHGEF10L, GPA33, NAA30, FAM222A, ST3GAL1, MEX3B, EDF1, MYOG, SLC35E3, P2RX3, LGALS8, LOC284798, ADCY6, SRP14, TRIM78P, TXN2, SNORD78, GPR55, FANCA, TNFRSF1A, XYLT1, ZBED8, ISCA2,
IFT80, CAV2, WDR48, TXNL4B, MT1X, FOXR2, CRY2, NKX2-5, PCYT1B, IL38, PDYN, NAGLU, NBAS, HPS5, CDK16, CCDC134, TMEM161B, CDS1, MIR2278, FAM230C, LAPTM4A, HLA-G, PLIN3, IQCF3, BBC3,
ZNF280C, CCDC141, FBL, LRP5, PPP4C, NDUFV1, LECT2, ERLIN1, SORCS3, ZNF836, PDE9A, ANKRD30B, FAHD2A, SHANK2, SLC61A1, SLC12A2, ANKRD40CL, ZHX2, TNRC6B, TOM1L1, ATP8B3, VTI1B, MIR3668, LOC647859, NBR1,
G6PD, KRCC1, EBNA1BP2, ENDOU, NOX3, POLE3, ICOS, MEI1, ELP3, PHGDH, FCRL5, AP3B1, CD300LB, SLC39A4, NOL6, DSCR4, RPA1, ANKRD36BP2, TMOD1, POTEA, NUCB2, NAA38, MIR1289-2, LOC284232, PLIN2,
GOLGA8DP, RWDD4, MIR581, DISC2, RTEL1, DPY19L2P4, TCHHL1, TMX2-CTNND1, MED4, FCAR, SLC34A2, AMIGO2, KIR2DL5B, ZBTB20, CHMP7, TEAD2, KLHDC7A, PPP1CC, ASAP1-IT1, ZSCAN2, TMEM184B, PI4KB, NOSIP, TGM6, PI3,
CEP97, SNX16, LOC147804, CBLB, FRMD6, DYNLT5, CTSLP2, ANTXR2, SNRNP200, HAND2-AS1, PRPS1, ZNF530, LOC151171, TNFSF15, PTGDR, ARHGEF18, BEX1, RETREG3, UBE3D, PCLO, ATXN7L1, ABAT, PIP4K2C, ENOX1, RGS20,
CFAP45, NOXA1, CHRNB3, KIAA0319, CNPY3, NUPR1, MAP3K2, SCAF11, MKI67, SH2D6, ADAMTS1, TBC1D28, CELA2A, MAP3K7CL, EFHC1, DNAJC9, KLHDC2, FAM9C, ARSJ, H2AC18, CEP170, CD99L2, LOC100132396, ART5, PRG2,
BAMBI, ADGRE4P, OR6K3, VASP, DHX15, OR3A1, GNAQ, EFNA2, ZPLD1, REXO2, CYP39A1, NCBP1, GSTCD, NKIRAS1, TBC1D2, CROT, DDX47, MIR3936, DEFB131A, UQCRFS1, ETV5, NRXN2, MIR3943, CAMK4, CGA,
KDM6A, HSD17B8, SUMO2, NOCT, ANAPC5, LOC283335, RASIP1, SMIM12, PURB, KIAA1328, PDS5B, NSFL1C, PRSS55, RRP8, GJC1, ELP5, CA3, AARSD1, CHMP4A, LOC100505478, KNSTRN, BCOR, KANSL1L, NHEJ1, IBTK,
RASA1, PRICKLE2, TFAM, PDCD11, CAPN7, LOC100527964, IDS, HMOX2, MANBAL, ENO2, PPP1R36, MCF2L, TOR4A, ZBTB24, CTSE, FAM90A7, CNDP2, CRIM1, SIDT1, DCK, SLC25A2, CTXN3, MAGEH1, KBTBD6, OLFM4,
NSA2, SSH2, FBN1, SNORD115-31, CENPQ, STX8, ASNS, RAI14, GRIK1, RYK, LPAR5, EHD3, IFIT1, ARL6IP6, MIR4303, LOC100169752, MIR153-2, NDRG3, HERC1, SPPL2A, RIPPLY3, RASL12, MIR3201, SNORD114-18, LOC100288974,
TMEM114, CENPF, ZNF556, FAM13B, BKGD, CAPN6, DUSP16, FAM24B-CUZD1, ARNT2, KLHL11, LRIT1, LOC340017, CFAP107, LCE2D, PAG1, MAGEB3, TRIM24, FOLH1B, GOLGA2P5, POLR2J2, CTNNA1, MIR3618, MFSD8, C10orf67, DLK2,
PXDN, TCTN1, LOC100130557, SCN8A, PLCXD1, FTSJ3, TAFA5, MIR510, MRPL30, RAB31, EMX1, ASIC2, DPCD, MIR875, FAM43B, UBE2A, KIF3C, CD24, MUTYH, ZKSCAN4, LOC100130000, NCBP3, KANSL3, NRP2, UBXN10,
LOC644246, CPNE4, SNX5, PCDHA9, KLC1, FLAD1, ATP13A5, FOXD4, ADH7, ZBED6, HNRNPF, BRD8, GON4L, PLEKHS1, TAPT1, GLIS1, DDX52, IL36A, RASGRP1, ARMC8, TMEM120B, SESN3, RTF1, GKN1, TEX10,
STRIP1, PPP1R11, COL24A1, DAB2IP, ZCCHC8, BPI, TFB1M, RIGI, GABRB2, SNRNP40, MGAT1, MYT1, TBCEL, CCNK, LY75, CSAG2, NBEA, ADAMTS6, ACTA1, SNORD58A, FAM138F, RBMXL3, PXYLP1, CRYGS, PPM1K,
ANKRD1, BTG2, PLAA, ARHGEF12, VWA5A, PKN3, CDKN1A, LRRN4CL, PRMT6, NUBPL, FAM133A, RLN1, SCARNA14, TLR10, GAMT, TAF9B, OR6A2, CASKIN1, HYAL3, RNASE9, OR9A2, DHX9, RABEP2, SLFNL1, TNIP1,
RNF213, MIR3926-1, MIR938, PACSIN2, TTTY2, CDH11, HLA-A, CCNY, PPEF2, FBXW7, MIR630, PALMD, MAN1C1, HTATSF1, GPR22, RNF146, PRSS1, RCC2, ZNF717, RCCD1, KRTAP2-1, GSG1, TTPAL, ELAVL2, ATP1A1-AS1,
PFDN1, LOC100130452, NKPD1, DHRS12, SARM1, PRPF3, ASGR2, OAS2, RAB3GAP2, KNOP1, VANGL2, ZNF528, CIMAP1D, NEDD9, N4BP2L2-IT2, AVPR2, VCPKMT, ULK4P3, PABPC3, LYSMD2, FGF18, RIPK4, MT1G, PRSS8, TMEM216,
DMTN, WDR87, TRPM3, LOC100144603, ST8SIA2, CAGE1, TBL2, ACTL6B, MIR585, INTS6, CR2, FKBP3, KLHL42, OTUD1, TRIM5, PPP4R3B, LOC100131564, ZNF763, TMSB4X, CEND1, MAGEA9B, AQP9, TGFBR2, GOLGA6L1, ASIC1,
NPAS1, ST6GAL2, MOXD2P, MIR3663, MOGS, PPP2R1B, EMILIN1, PCDH17, CARNS1, SLC24A3, SERPINB7, PDCD5, EPC2, UBA6, XIRP2, MRS2, NELFE, MIR4283-2, EFL1, SOCS6, LINC01000, STC2, SLC35B4, SBK1, DNAH7,
WWP1, HIP1R, PDPN, SPAG11B, RARA, HYAL4, TIMM8A, GOPC, CERS5, ROS1, HS1BP3, PCGF5, GNPTAB, ZNF665, TRIM45, GOLGA2P2Y, FGD5, ASCC1, RHBDL3, SEBOX, CZIB, ZNF292, RPS7P5, GLDN, CTXN2,
DMP1, MAFG, PRKCE, RRN3P1, FERMT1, TOP1, SPINK4, TTF1, POLR2B, MYOZ2, ZBTB16, HCAR3, LYRM2, TERB2, BORCS8-MEF2B, GPR137C, PLCG2, PHRF1, CISD2, DSCR10, DNAJB6, ACAA2, ZNF107, POLL, FSHB,
ZNF443, TAS2R13, NXF2, MRGPRX2, H1-6, CACNA2D1, PABPC1L2B, FAM138C, CNGB3, BEND4, GSPT2, FOCAD, LYPD6B, SOX6, SNAR-D, KCTD2, RGS21, UTS2, NDUFA10, MOS, ANKS3, PRDM8, ZNF670-ZNF695, MIR379, ZNF546,
BICDL3P, CENPA, ANP32B, PER3, EPS15, SNORA55, TEDDM1, IKBKE, LOC100287284, KRTAP11-1, TSPAN18, OCIAD1, NIBAN2, LOC253573, MIRLET7A2, IGFBP3, ZC3H12D, MRFAP1, LINC00523, TBC1D15, ECHS1, ABHD1, SPACA9, POLR2F, CNNM3,
PTCH1, SNORD1B, C1orf116, MRPL49, BNIPL, REPIN1, ZNF354A, TM9SF1, GARIN2, JHY, NDFIP2, PTCRA, TCP11L2, ENDOG, SNORD86, LMNB1, LOC283104, SMYD2, IFNA5, HSPD1, RNF4, CSRP1, TPCN1, TAF15, PAX6-AS1,
CNTNAP4, CFAP251, GPR78, GK, NPY6RP, KHDC4, OR9G1, CHD1L, KBTBD12, CRIPAK, GPHB5, AKT3, FUT5, ZYX, CMSS1, OMP, CDKL4, LOC100270710, RARRES2, FOXA2, CHCHD2, ADAM19, LY6E, RNF103, MIRLET7C,
DHX35, SNAPIN, C19orf73, TEF, POLDIP3, LCE4A, AK2, USP50, CHEK2, LOC338739, ZMIZ2, CPSF4, ZNF134, MIR1205, GABARAPL3, SULF2, RMND5B, PPP1R10, FABP12, SULT1B1, NODAL, COPS9, AAK1, PLEC, AZI2,
LOC729177, MIR30D, CCL16, CCDC93, YTHDF1, RBM3, XRRA1, LOC442132, ZCRB1, MIR196A1, ITGA10, SCGB2A1, DGAT2L6, MAP3K1, AADACL4, ANGPTL6, PNRC2, OGDH, DCTN1, GJA9-MYCBP, SPATA31A1, SLC1A1, COQ5, RBM5, DEPTOR,
D2HGDH, F11R, RBM26, NMRAL1, NOD1, MED19, ACAD11, TMEM174, SLC12A9, MAP3K15, UCHL1, ASCL3, MIR103B1, CYCSP52, STIP1, LOC100500773, RBM12B, LRRC10, KIAA0232, NRDC, SPSB3, LOC729178, GCNA, LOC257358, ZNF747,
RFX4, PSG11, BTBD17, HPGDS, LINC00305, ZNHIT2, RUNX2, SNORA40, SNORD57, ACKR5, PLS3, TFRC, CCR7, AKR1E2, LYPD1, WASHC4, OR9Q1, MEGF9, SZT2, COL4A3, PGF, PCM1, SNORA74A, ZNF766, MAFB,
ISM2, CDCA7, DNAH3, DYM, EMILIN2, MS4A13, LEMD1, DEFB115, NYAP2, HTATIP2, GPX2, RNF5, DIDO1, TRAPPC11, LOC400794, AP1G2, NFATC4, SASH3, HOPX, HDDC2, DPY30, TNFRSF19, PIGY, NME2, LOC100128288,
QTRT2, OAS1, S100Z, NUDT9, GSTM2P1, GALNT10, BLVRB, TTTY16, GPR171, CSAG3, B4GALNT2, KRTAP10-3, CDKAL1, CARTPT, ZNF628, ZMYND19, TAS2R14, MTSS1, U2AF1, ARID1A, SPINK6, TBL3, OR9I1, PYGO1, ZFYVE1,
MMAB, PEG3, DLX5, ZNF486, MYH10, JUN, LOC653160, SAP30L, ZNF181, OR2L13, NEURL1B, COLGALT2, REXO1L1P, EFEMP2, HERPUD2, SOX5, TIMM9, COL10A1, DCTN3, HCLS1, MAGEE1, RTP3, CYP2C18, GTF2I, SLC2A3,
FPR1, SNORD116-22, SSBP1, DEFA5, BAG3, SNORD116-15, UBN2, ACSBG1, BABAM2, DHRS7B, CDKN1B, CSTF3, DCTPP1, LOC100128081, FBP1, NT5C3A, PHLPP1, TBC1D32, KRTAP4-11, C16orf90, EIF5A, SPATA31D5P, TSPAN4, TLCD4-RWDD3, ELAPOR2,
PHOSPHO1, UXS1, PRAMEF6, RGS10, SERF1A, PEX5, MAPK10, GINS4, LARP4B, CRB1, ALOXE3, NXF1, CST9, NXPE2, KCNQ1, ASPN, GALNT1, IL12A, SIRPA, HDHD5-AS1, MIR548I4, OR6C6, KRT24, FGFRL1, GGA2,
LIN9, NPM3, STK17A, RSL1D1, WIF1, IQCF5, CAMKK2, MTNAP1, RGS1, MAGEA3, CD37, EIF4ENIF1, RPS25, RADX, MORN5, CALN1, BAZ1B, STT3B, FLJ25363, MIR1244-3, FCMR, ZNF638, ADCYAP1R1, IFNL1, EFCAB14,
ATP2A2, UGP2, PRR7, LYNX1, NBEAL1, NCOA2, CFC1B, UCP1, S100A7A, BTF3, C9orf57, ARHGAP25, MMACHC, MT1E, TMEM213, RHBG, KLHL14, SCO2, SSR2, BLOC1S5-TXNDC5, NLN, LARP7, NFE2L2, GATA1, POLR2H,
TOMM70, TBC1D3B, CIRSR, LOC440518, UCKL1, CLDN10, SGCA, OR1A1, SOWAHB, SVOP, CLCN7, STAG1, SLC7A5P2, RFLNB, RBM24, RNF113A, FRYL, CMBL, HAPLN4, DHH, MEF2D, GPR174, WDR93, KIF13A, LOC283194,
TMPRSS11A, CLDN11, SIRT2, YJU2, TMED4, LRFN1, RPS7, LOC441046, PPP2CA, RBM45, XAGE3, SNAR-B2, LHX4, SNAP25, GPR68, CNGA4, TDP1, PLGLB2, MOSPD1, KCTD7, CCDC66, SHC3, USP22, SLCO1B1, KIR2DS5,
SYDE1, ZDHHC8, DNAI7, EGLN2, MIR4300, NAP1L3, GGCT, TENT4B, TRIM49, MYH9, VCX2, ATAD3C, AP2A1, CTNNBIP1, PIGT, SCUBE3, SLC13A5, TIAL1, TASL, EWSR1, HDHD5, ATP6AP2, LOC254559, SNORD114-19, SCFD2,
DNAH17, EIF5A2, WFDC5, LINC00488, SCARNA17, TM2D1, BRCA2, NAT9, LEMD2, NLRP8, IL23A, PHF2, CEPT1, EXOSC8, MIR320D2, SRGAP3, NAALADL1, UBN1, LGSN, PPP2R3B, PAM, NDST3, MIR363, SLCO1A2, NXT1,
LRRC36, MIR330, FOXN1, HLA-DQB1, DIP2A, TTTY9B, SEM1, IFNL2, GLRA1, MIR3150A, ADORA2B, LINC00515, SPINT1, YARS2, NEUROD1, ATP8B4, ZNRF1, OXGR1, NHP2, ABCA2, SNRPB, PDIA4, GJB3, FAM20A, WDR6,
MIR1283-2, MIR600, G3BP1, ZNF664-FAM101A, ZNF664, OR10R2, MMP20, PKP1, TTC31, SEMA3E, PABIR3, OGFRL1, PSPC1, SSBP2, MIR302F, EMSY, OSTF1, KCNH4, PGLYRP1, LOC100286793, FAM168B, SNORD114-4, KRT12, MAPKBP1, FCHO2, OSTM1,
PHF1, KCNE2, VPS35L, MIR664A, TRAPPC3, HEPACAM2, NECAP1, LINC00685, CNOT6, MIR4282, GLUD1, HTR1D, PRC1, GREB1, SRSF10, IRF5, GGA3, POLR2G, MIR532, DROSHA, SLC39A8, CEP164, NRIP1, CIC, DCAF13

Gene set: FOXC1 (human)
